Organism: Aspergillus nidulans FGSC A4
Source: Gene Ontology annotations
Aspect: molecular function
Evidence codes: IBA biological aspect of ancestor; IEA electronic annotation; ISS sequence or structural similarity

Genes annotated directly (6):
- ANIA_08203 (glutamine-dependent NAD(+) synthetase): enables, IEA
- hisHF: enables, IEA
- pyrABCN: enables, IEA; ISS
- cpa-1: enables, IEA; ISS
- ANIA_06141 (putative pyridoxal 5'-phosphate synthase pyroB): contributes to, IBA | enables, IEA
- AN9400: enables, IEA

GO term: glutaminase activity
Catalysis of the reaction: L-glutamine + H2O = L-glutamate + NH4+.
Identifier: GO:0004359
Parent terms: is a hydrolase activity, acting on carbon-nitrogen (but not peptide) bonds, in linear amides
